Organism: Gallus gallus
Source: Gene Ontology annotations
Aspect: biological process
Evidence codes: IEA electronic annotation

Genes annotated directly (1):
- SHARPIN (SHANK associated RH domain interactor): involved in, IEA

GO term: protein linear polyubiquitination
A protein ubiquitination process in which a linear polymer of ubiquitin, formed by the amino-terminal methionine (M1) of one ubiquitin molecule and by the carboxy-terminal glycine (G76) of the next, is added to a protein.
Identifier: GO:0097039
Parent terms: is a protein polyubiquitination
